Phenotype: resistance to ciclopirox olamine
Species: Schizosaccharomyces pombe
Database: PomBase single-locus phenotype annotations
Description: An increased chemical resistance phenotype observed in the vegetative growth phase of the life cycle in which cells grow in the presence of a higher concentration of ciclopirox olamine than normal.
Identifier: FYPO:0009068
Synonyms: resistance to ciclopirox olamine during vegetative growth; resistant to ciclopirox olamine
Parent terms: is a increased resistance to chemical during vegetative growth

Genes whose perturbation gives this phenotype (260):
- cbs2: cbs2delta (deletion, cell growth assay) PMID:37787768
- sbh1: sbh1delta (deletion, cell growth assay) PMID:37787768
- ade7: ade7delta (deletion, cell growth assay) PMID:37787768
- git1: git1delta (deletion, cell growth assay) PMID:37787768
- ssu72: ssu72delta (deletion, cell growth assay) PMID:37787768
- SPOM_SPAC22G7.03: SPAC22G7.03delta (deletion, cell growth assay) PMID:37787768
- atp11: atp11delta (deletion, cell growth assay) PMID:37787768
- ura2: ura2delta (deletion, cell growth assay) PMID:37787768
- sua1: sua1delta (deletion, cell growth assay) PMID:37787768
- hnt1: hnt1delta (deletion, cell growth assay) PMID:37787768
- sft1: sft1delta (deletion, cell growth assay) PMID:37787768
- rpl2102 (60S ribosomal protein eL21): rpl2102delta (deletion, cell growth assay) PMID:37787768
- dbp3: dbp3delta (deletion, cell growth assay) PMID:37787768
- deg1: deg1delta (deletion, cell growth assay) PMID:37787768
- rps1602: rps1602delta (deletion, cell growth assay) PMID:37787768
- ubc6: ubc6delta (deletion, cell growth assay) PMID:37787768
- arg4: arg4delta (deletion, cell growth assay) PMID:37787768
- rpl3702: rpl3702delta (deletion, cell growth assay) PMID:37787768
- mrf1: mrf1delta (deletion, cell growth assay) PMID:37787768
- rps402: rps402delta (deletion, cell growth assay) PMID:37787768
- arg6: arg6delta (deletion, cell growth assay) PMID:37787768
- ssp2 (AMP-activated serine/threonine-protein kinase catalytic subunit Ssp2): ssp2delta (deletion, cell growth assay) PMID:37787768
- tup12: tup12delta (deletion, cell growth assay) PMID:37787768
- aga1: aga1delta (deletion, cell growth assay) PMID:37787768
- rps502: rps502delta (deletion, cell growth assay) PMID:37787768
- ubi1: ubi1delta (deletion, cell growth assay) PMID:37787768
- dre4: dre4delta (deletion, cell growth assay) PMID:37787768
- apl2: apl2delta (deletion, cell growth assay) PMID:37787768
- rad55: rad55delta (deletion, cell growth assay) PMID:37787768
- rud3: rud3delta (deletion, cell growth assay) PMID:37787768
- nts1: nts1delta (deletion, cell growth assay) PMID:37787768
- rhp23 (UV excision repair protein rhp23): rhp23delta (deletion, cell growth assay) PMID:37787768
- win1: win1delta (deletion, cell growth assay) PMID:37787768
- loz1 (zf-C2H2 type transcription factor): loz1delta (deletion, cell growth assay) PMID:37787768
- dsc2: dsc2delta (deletion, cell growth assay) PMID:37787768
- knh4: knh4delta (deletion, cell growth assay) PMID:37787768
- hem12: hem12delta (deletion, cell growth assay) PMID:37787768
- kri1: kri1delta (deletion, cell growth assay) PMID:37787768
- erm1: erm1delta (deletion, cell growth assay) PMID:37787768
- fio1: fio1delta (deletion, cell growth assay) PMID:37787768
- SPOM_SPBC1703.13C: mir1delta (deletion, cell growth assay) PMID:37787768
- spt6: spt6delta (deletion, cell growth assay) PMID:37787768
- spn4 (septin Spn4): spn4delta (deletion, cell growth assay) PMID:37787768
- rps1201: rps1201delta (deletion, cell growth assay) PMID:37787768
- arp9: arp9delta (deletion, cell growth assay) PMID:37787768
- rps2802: rps2802delta (deletion, cell growth assay) PMID:37787768
- SPOM_SPBC12C2.03C: SPBC12C2.03cdelta (deletion, cell growth assay) PMID:37787768
- rbm8: rbm8delta (deletion, cell growth assay) PMID:37787768
- rec15: rec15delta (deletion, cell growth assay) PMID:37787768
- knh2: knh2delta (deletion, cell growth assay) PMID:37787768
- clr4: clr4delta (deletion, cell growth assay) PMID:37787768
- iec3: iec3delta (deletion, cell growth assay) PMID:37787768
- rps1502: rps1502delta (deletion, cell growth assay) PMID:37787768
- dbl2 (DNA recombination protein Dbl2): dbl2delta (deletion, cell growth assay) PMID:37787768
- naa20: naa20delta (deletion, cell growth assay) PMID:37787768
- cys2: cys2delta (deletion, cell growth assay) PMID:37787768
- rad24: rad24delta (deletion, cell growth assay) PMID:37787768
- gcs1: gcs1delta (deletion, cell growth assay) PMID:37787768
- rpl1502: rpl1502delta (deletion, cell growth assay) PMID:37787768
- rex1: rex1delta (deletion, cell growth assay) PMID:37787768
- met6: met6delta (deletion, cell growth assay) PMID:37787768
- cyc3: cyc3delta (deletion, cell growth assay) PMID:37787768
- sod2 (manganese superoxide dismutase): sod2delta (deletion, cell growth assay) PMID:37787768
- png1: png1delta (deletion, cell growth assay) PMID:37787768
- rpl3202 (60S ribosomal protein eL32): rpl3202delta (deletion, cell growth assay) PMID:37787768
- omh6: omh6delta (deletion, cell growth assay) PMID:37787768
- bub1: bub1delta (deletion, cell growth assay) PMID:37787768
- bst1 (GPI inositol deacylase): bst1delta (deletion, cell growth assay) PMID:37787768
- erp2: erp2delta (deletion, cell growth assay) PMID:37787768
- coq10: coq10delta (deletion, cell growth assay) PMID:37787768
- gap1 (GTPase-activating protein Gap1): gap1delta (deletion, cell growth assay) PMID:37787768
- rps1002: rps1002delta (deletion, cell growth assay) PMID:37787768
- rsc1: rsc1delta (deletion, cell growth assay) PMID:37787768
- sdg1: sdg1delta (deletion, cell growth assay) PMID:37787768
- SPOM_SPAC607.02C: SPAC607.02cdelta (deletion, cell growth assay) PMID:37787768
- spn1: spn1delta (deletion, cell growth assay) PMID:37787768
- cit1: cit1delta (deletion, cell growth assay) PMID:37787768
- lip2: lip2delta (deletion, cell growth assay) PMID:37787768
- bxi1: bxi1delta (deletion, cell growth assay) PMID:37787768
- pre6: pre6delta (deletion, cell growth assay) PMID:37787768
- elp2 (elongator complex subunit Elp2): elp2delta (deletion, cell growth assay) PMID:37787768
- tas3: tas3delta (deletion, cell growth assay) PMID:37787768
- mtf2: mtf2delta (deletion, cell growth assay) PMID:37787768
- cdt2: cdt2delta (deletion, cell growth assay) PMID:37787768
- ent3: ent3delta (deletion, cell growth assay) PMID:37787768
- mas5: mas5delta (deletion, cell growth assay) PMID:37787768
- SPOM_SPAC1687.17C: SPAC1687.17cdelta (deletion, cell growth assay) PMID:37787768
- SPOM_SPBC17A3.05C: SPBC17A3.05cdelta (deletion, cell growth assay) PMID:37787768
- arg5: arg5delta (deletion, cell growth assay) PMID:37787768
- gef3: gef3delta (deletion, cell growth assay) PMID:37787768
- rlc1 (myosin II regulatory light chain Rlc1): rlc1delta (deletion, cell growth assay) PMID:37787768
- vas2: vas2delta (deletion, cell growth assay) PMID:37787768
- rep1: rep1delta (deletion, cell growth assay) PMID:37787768
- nse5: nse5delta (deletion, cell growth assay) PMID:37787768
- grx5: grx5delta (deletion, cell growth assay) PMID:37787768
- alt1: alt1delta (deletion, cell growth assay) PMID:37787768
- rpl39: rpl39delta (deletion, cell growth assay) PMID:37787768
- ade10: ade10delta (deletion, cell growth assay) PMID:37787768
- meu22: meu22delta (deletion, cell growth assay) PMID:37787768
- arg12: arg12delta (deletion, cell growth assay) PMID:37787768
- cdc73: cdc73delta (deletion, cell growth assay) PMID:37787768
- nem2: nem2delta (deletion, cell growth assay) PMID:37787768
- mme1: mme1delta (deletion, cell growth assay) PMID:37787768
- ptn1: ptn1delta (deletion, cell growth assay) PMID:37787768
- aps1: aps1delta (deletion, cell growth assay) PMID:37787768
- uba42: uba42delta (deletion, cell growth assay) PMID:37787768
- pan1: pan1delta (deletion, cell growth assay) PMID:37787768
- SPOM_SPBC17A3.08: SPBC17A3.08delta (deletion, cell growth assay) PMID:37787768
- tma20: tma20delta (deletion, cell growth assay) PMID:37787768
- lat1: lat1delta (deletion, cell growth assay) PMID:37787768
- SPOM_SPAC1039.08 (serine acetyltransferase): soa1delta (deletion, cell growth assay) PMID:37787768
- dsc3 (protein dsc3): dsc3delta (deletion, cell growth assay) PMID:37787768
- cwf18: cwf18delta (deletion, cell growth assay) PMID:37787768
- brl2: brl2delta (deletion, cell growth assay) PMID:37787768
- gpd1: gpd1delta (deletion, cell growth assay) PMID:37787768
- mub1: mub1delta (deletion, cell growth assay) PMID:37787768
- ndk1: ndk1delta (deletion, cell growth assay) PMID:37787768
- sgf29: sgf29delta (deletion, cell growth assay) PMID:37787768
- rps602: rps602delta (deletion, cell growth assay) PMID:37787768
- rnh202: rnh202delta (deletion, cell growth assay) PMID:37787768
- fnp1: fnp1delta (deletion, cell growth assay) PMID:37787768
- cpc2: cpc2delta (deletion, cell growth assay) PMID:37787768
- rpl2702: rpl2702delta (deletion, cell growth assay) PMID:37787768
- zrt1: zrt1delta (deletion, cell growth assay) PMID:37787768
- cyc2: cyc2delta (deletion, cell growth assay) PMID:37787768
- art1: art1delta (deletion, cell growth assay) PMID:37787768
- hac1: hac1delta (deletion, cell growth assay) PMID:37787768
- tum1: tum1delta (deletion, cell growth assay) PMID:37787768
- btf3: btf3delta (deletion, cell growth assay) PMID:37787768
- vps66: vps66delta (deletion, cell growth assay) PMID:37787768
- atd3: atd3delta (deletion, cell growth assay) PMID:37787768
- cps3: cps3delta (deletion, cell growth assay) PMID:37787768
- hip4: hip4delta (deletion, cell growth assay) PMID:37787768
- eos1: eos1delta (deletion, cell growth assay) PMID:37787768
- spf1: spf1delta (deletion, cell growth assay) PMID:37787768
- nus1: nus1delta (deletion, cell growth assay) PMID:37787768
- SPOM_SPBC887.02: SPBC887.02delta (deletion, cell growth assay) PMID:37787768
- mrh5: mrh5delta (deletion, cell growth assay) PMID:37787768
- ccs1: ccs1delta (deletion, cell growth assay) PMID:37787768
- rps1701: rps1701delta (deletion, cell growth assay) PMID:37787768
- iec5: iec5delta (deletion, cell growth assay) PMID:37787768
- cyc1: cyc1delta (deletion, cell growth assay) PMID:37787768
- SPOM_SPAC2E1P3.01: SPAC2E1P3.01delta (deletion, cell growth assay) PMID:37787768
- adh1: adh1delta (deletion, cell growth assay) PMID:37787768
- yta12: yta12delta (deletion, cell growth assay) PMID:37787768
- ilv5: ilv5delta (deletion, cell growth assay) PMID:37787768
- pnk1: pnk1delta (deletion, cell growth assay) PMID:37787768
- dml1: dml1delta (deletion, cell growth assay) PMID:37787768
- rps23 (40S ribosomal protein uS12): rps23delta (deletion, cell growth assay) PMID:37787768
- cwf14 (regulator Swf14): cwf14delta (deletion, cell growth assay) PMID:37787768
- svf1: svf1delta (deletion, cell growth assay) PMID:37787768
- whi5: whi5delta (deletion, cell growth assay) PMID:37787768
- rsa3: rsa3delta (deletion, cell growth assay) PMID:37787768
- SPOM_SPBC1685.04: SPBC1685.04delta (deletion, cell growth assay) PMID:37787768
- puf4: puf4delta (deletion, cell growth assay) PMID:37787768
- alg3: alg3delta (deletion, cell growth assay) PMID:37787768
- pabp: pabpdelta (deletion, cell growth assay) PMID:37787768
- mep33 (translation machinery associated protein Mep33): mep33delta (deletion, cell growth assay) PMID:37787768
- rad31: rad31delta (deletion, cell growth assay) PMID:37787768
- atp7: atp7delta (deletion, cell growth assay) PMID:37787768
- rpl2402: rpl2402delta (deletion, cell growth assay) PMID:37787768
- atp15: atp15delta (deletion, cell growth assay) PMID:37787768
- pro1 (gamma-glutamyl phosphate reductase Pro1): pro1delta (deletion, cell growth assay) PMID:37787768
- new20: new20delta (deletion, cell growth assay) PMID:37787768
- gsa1: gsa1delta (deletion, cell growth assay) PMID:37787768
- pho84: pho84delta (deletion, cell growth assay) PMID:37787768
- cox9 (cytochrome c oxidase subunit VIIa): cox9delta (deletion, cell growth assay) PMID:37787768
- knd1: knd1delta (deletion, cell growth assay) PMID:37787768
- csi1: csi1delta (deletion, cell growth assay) PMID:37787768
- ash2: ash2delta (deletion, cell growth assay) PMID:37787768
- gcn5: gcn5delta (deletion, cell growth assay) PMID:37787768
- alg9: alg9delta (deletion, cell growth assay) PMID:37787768
- poz1: poz1delta (deletion, cell growth assay) PMID:37787768
- atg24 (autophagy associated protein Atg24): atg24delta (deletion, cell growth assay) PMID:37787768
- coq5: coq5delta (deletion, cell growth assay) PMID:37787768
- nbl1: nbl1delta (deletion, cell growth assay) PMID:37787768
- dbl8: dbl8delta (deletion, cell growth assay) PMID:37787768
- dad1: dad1delta (deletion, cell growth assay) PMID:37787768
- chp2: chp2delta (deletion, cell growth assay) PMID:37787768
- acp2: acp2delta (deletion, cell growth assay) PMID:37787768
- SPOM_SPBC776.06C (Arf3/6 docking factor): SPBC776.06cdelta (deletion, cell growth assay) PMID:37787768
- mce1: mce1delta (deletion, cell growth assay) PMID:37787768
- sep1: sep1delta (deletion, cell growth assay) PMID:37787768
- SPOM_SPCC569.06: SPCC569.06delta (deletion, cell growth assay) PMID:37787768
- utr4: utr4delta (deletion, cell growth assay) PMID:37787768
- arg11: arg11delta (deletion, cell growth assay) PMID:37787768
- hal4: hal4delta (deletion, cell growth assay) PMID:37787768
- red1: red1delta (deletion, cell growth assay) PMID:37787768
- SPOM_SPBC16H5.08C: SPBC16H5.08cdelta (deletion, cell growth assay) PMID:37787768
- rps3001: rps3001delta (deletion, cell growth assay) PMID:37787768
- SPOM_SPAC212.04C: SPAC212.04cdelta (deletion, cell growth assay) PMID:37787768
- SPOM_SPCC24B10.18: SPCC24B10.18delta (deletion, cell growth assay) PMID:37787768
- spn3: spn3delta (deletion, cell growth assay) PMID:37787768
- mam301: mam301delta (deletion, cell growth assay) PMID:37787768
- wsp1: wsp1delta (deletion, cell growth assay) PMID:37787768
- hsp3103: hsp3103delta (deletion, cell growth assay) PMID:37787768
- ppr10: ppr10delta (deletion, cell growth assay) PMID:37787768
- nxt3 (ubiquitin protease cofactor Nxt3): nxt3delta (deletion, cell growth assay) PMID:37787768
- vps35: vps35delta (deletion, cell growth assay) PMID:37787768
- shm1: shm1delta (deletion, cell growth assay) PMID:37787768
- SPOM_SPAC16A10.03C: SPAC16A10.03cdelta (deletion, cell growth assay) PMID:37787768
- stc1: stc1delta (deletion, cell growth assay) PMID:37787768
- int6: int6delta (deletion, cell growth assay) PMID:37787768
- ubc12: ubc12delta (deletion, cell growth assay) PMID:37787768
- lys4: lys4delta (deletion, cell growth assay) PMID:37787768
- rps2502: rps2502delta (deletion, cell growth assay) PMID:37787768
- pof3: pof3delta (deletion, cell growth assay) PMID:37787768
- ryh1: ryh1delta (deletion, cell growth assay) PMID:37787768
- hip3: hip3delta (deletion, cell growth assay) PMID:37787768
- rdl2: rdl2delta (deletion, cell growth assay) PMID:37787768
- rqh1: rqh1delta (deletion, cell growth assay) PMID:37787768
- plb3: plb3delta (deletion, cell growth assay) PMID:37787768
- spo13: spo13delta (deletion, cell growth assay) PMID:37787768
- rps401: rps401delta (deletion, cell growth assay) PMID:37787768
- leu1: leu1delta (deletion, cell growth assay) PMID:37787768
- mmp1: mmp1delta (deletion, cell growth assay) PMID:37787768
- rad50: rad50delta (deletion, cell growth assay) PMID:37787768
- tho3: tho3delta (deletion, cell growth assay) PMID:37787768
- prf1: prf1delta (deletion, cell growth assay) PMID:37787768
- caf1: caf1delta (deletion, cell growth assay) PMID:37787768
- shd1: shd1delta (deletion, cell growth assay) PMID:37787768
- rpl3602: rpl3602delta (deletion, cell growth assay) PMID:37787768
- SPOM_SPAP27G11.14C: SPAP27G11.14cdelta (deletion, cell growth assay) PMID:37787768
- SPOM_SPAC27E2.03C: ola1delta (deletion, cell growth assay) PMID:37787768
- rdp1: rdp1delta (deletion, cell growth assay) PMID:37787768
- SPOM_SPBC4.02C: SPBC4.02cdelta (deletion, cell growth assay) PMID:37787768
- sir1: sir1delta (deletion, cell growth assay) PMID:37787768
- jac1 (DNAJ domain-containing protein Jac1): jac1delta (deletion, cell growth assay) PMID:37787768
- erf2: erf2delta (deletion, cell growth assay) PMID:37787768
- grn1: grn1delta (deletion, cell growth assay) PMID:37787768
- gaf1: gaf1delta (deletion, cell growth assay) PMID:37787768
- mug73: mug73delta (deletion, cell growth assay) PMID:37787768
- sls1: sls1delta (deletion, cell growth assay) PMID:37787768
- mus7: mus7delta (deletion, cell growth assay) PMID:37787768
- atp25: atp25delta (deletion, cell growth assay) PMID:37787768
- rpl4301 (60S ribosomal protein eL43): rpl4301delta (deletion, cell growth assay) PMID:37787768
- nbs1: nbs1delta (deletion, cell growth assay) PMID:37787768
- tam6 (protein tam6): dmo2delta (deletion, cell growth assay) PMID:37787768
- rpl2801: rpl2801delta (deletion, cell growth assay) PMID:37787768
- pof4: pof4delta (deletion, cell growth assay) PMID:37787768
- ubp16: ubp16delta (deletion, cell growth assay) PMID:37787768
- rpl3601: rpl3601delta (deletion, cell growth assay) PMID:37787768
- myo52: myo52delta (deletion, cell growth assay) PMID:37787768
- pnc1: pnc1delta (deletion, cell growth assay) PMID:37787768
- SPOM_SPAC644.09: SPAC644.09delta (deletion, cell growth assay) PMID:37787768
- hhp1: hhp1delta (deletion, cell growth assay) PMID:37787768
- rad57: rad57delta (deletion, cell growth assay) PMID:37787768
- SPOM_SPAC3C7.04: SPAC3C7.04delta (deletion, cell growth assay) PMID:37787768
- myp2: myp2delta (deletion, cell growth assay) PMID:37787768
- SPOM_SPAC4H3.17: SPAC4H3.17delta (deletion, cell growth assay) PMID:37787768
- atp17: atp17delta (deletion, cell growth assay) PMID:37787768
- tom7: tom7delta (deletion, cell growth assay) PMID:37787768
- pub1 (HECT-type ubiquitin-protein ligase E3 Pub1): pub1delta (deletion, cell growth assay) PMID:37787768
- atp4: atp4delta (deletion, cell growth assay) PMID:37787768
- SPOM_SPCC794.15: SPCC794.15delta (deletion, cell growth assay) PMID:37787768
- otu2: otu2delta (deletion, cell growth assay) PMID:37787768
- tsr401 (20S rRNA accumulation protein 4): tsr401delta (deletion, cell growth assay) PMID:37787768
- pdc2: pdc2delta (deletion, cell growth assay) PMID:37787768
- met8: met8delta (deletion, cell growth assay) PMID:37787768
- rhp14: rhp14delta (deletion, cell growth assay) PMID:37787768
